# anteroventral periventricular nucleus

Organism: Mus musculus
Source: Alliance of Genome Resources curated wild-type expression
Aspect: anatomical structure

Genes expressed here (1):
- Lsamp (limbic system-associated membrane protein): (TS28, knock-in reporter) PMID:24633737

Identifier: EMAPA:38340
Parent terms: is a hypothalamic nucleus; part of hypothalamus periventricular region
